# lactoylglutathione lyase activity

Organism: Candida tropicalis MYA-3404
Source: Gene Ontology annotations
Aspect: molecular function
Evidence codes: IEA electronic annotation

Catalysis of the reaction: (R)-S-lactoylglutathione = glutathione + methylglyoxal.

Genes annotated directly (1):
- GLO1 (lactoylglutathione lyase): enables, IEA

Identifier: GO:0004462
Parent terms: is a carbon-sulfur lyase activity
